Set: recombinational repair (GO:0000725)
Species: Caenorhabditis elegans
Database: WormEnrichr library GO Biological Process AutoRIF Predicted zscore
Set type: genes predicted for the term from their co-expression with genes already linked to it

Genes (200):
T10E9.2, C13G5.2, eri-1, duo-3, mut-7, duo-1, F30F8.1, Y71F9AL.1, puf-5, smc-5, ztf-1, glp-1, patr-1, W03C9.2, inx-14, C50E3.5, Y24F12A.1, ZK973.1, smgl-2, lotr-1, meg-2, T22D1.5, nefr-1, pash-1, apc-1,
F02E8.4, rad-50, C50B6.3, tbc-2, C55B7.11, alg-5, R06C7.2, C08F8.3, ufd-3, tbcd-1, T05F1.2, F54D5.9, xpf-1, aka-1, C28A5.1, pgap-1, F23D12.2, gla-3, bath-15, cpb-3, smc-6, citk-2, klp-19, H04D03.2, nos-1,
ima-1, gon-4, gld-3, meg-4, uba-1, rmh-1, T24D1.2, srgp-1, T13F2.6, hop-1, F45F2.10, ubxn-6, C17G10.1, C09D4.4, ints-2, usp-46, snpc-1.2, hira-1, R10H10.7, deps-1, dna-2, heri-1, msh-2, gphr-1, klc-1,
fan-1, T26A5.6, rrf-3, D1044.6, rad-54.L, npp-10, Y57A10A.5, zyg-9, pold-1, K12D12.5, F25G6.9, wee-1.3, plk-1, aap-1, bath-2, brf-1, mre-11, fbxa-206, polq-1, drsh-1, C18F10.7, pgs-1, Y47G6A.25, tim-1, dnj-5,
nmy-2, ani-2, puf-7, C27F2.7, htp-3, fem-3, K09E3.7, T14B4.1, sumv-1, gei-14, herd-1, glh-3, T16G12.6, Y43E12A.3, sep-1, cpg-4, npp-6, rev-3, cdc-25.1, such-1, set-24, ythc-2, czw-1, dut-1, oops-1,
mans-4, F55A11.4, H31G24.3, natc-1, lex-1, coh-4, ima-2, C27D8.4, R119.1, T12C9.7, him-1, mip-2, C30G12.6, har-2, F33G12.3, C16C8.12, pid-5, hpo-40, ints-11, ego-1, skpt-1, rpap-2, msh-6, R09A8.2, mbtr-1,
wrn-1, F33H2.2, mip-1, rcor-1, usp28, him-17, Y37H2A.18, set-5, orc-1, ari-1.4, zif-1, ints-7, snpc-4, hsr-9, spd-2, usip-1, B0041.8, bath-34, fbf-1, npp-15, spd-5, nop-1, isw-1, hrpk-2, sin-3,
F41G3.6, T26A5.2, gon-14, clk-2, memi-1, trcs-1, F26G1.1, mjl-1, sun-1, fbxa-170, dsb-2, rtel-1, pole-1, W05F2.6, snpc-1.1, met-2, memi-2, nish-1, rod-1, R11D1.1, drp-1, ntl-2.2, cep-1, wago-1, zim-3
